microRNA set: mir-1467
Organism: Gallus gallus
Source: miEAA, miRBase Family precursor

microRNAs (2):
gga-mir-1467-1 gga-mir-1467-2
